Set: Salmonella infection
Species: Danio rerio
Database: FishEnrichr library KEGG 2019
Set type: genes taking part in a curated pathway

Genes (95):
zgc:86896, ifng1, arpc5a, arpc2, rhogd, rhogb, cxcl8a, caspa, myd88, arpc4, mapk14a, mapk12b, mapk11, mapk3, wasf1, arpc5la, pfn2b, pfn4, dync1li1, fosab, dync1li2, tlr5a, mapk8b, mapk9, wasf2,
zgc:100918, dync1h1, waslb, wasb, rilp, rock2b, il6, mapk12a, rock2a, rock1, pkn1a, dync1i2a, arpc5b, actb1, mapk14b, klc1a, si:ch211-153j24.3, pfn2a, cdc42l2, dync1i1, flnca, tlr4al, arpc1a, rab7b, wasa,
pkn2b, rhogc, nos2a, flncb, rela, wasla, fosaa, cdc42, zgc:171775, il1b, actb2, klc1b, klc2, tlr5b, rac1l, arpc4l, pkn1b, mapk10, mapk8a, rac1b, arpc3, pycard, mapk13, cdc42l, plekhm2,
arpc5lb, rab7a, klc3, pkn3, dync2h1, dync1i2b, flna, nfkb1, cxcl8b.3, flnbb, tlr4bb, jun, tlr4ba, tjp1b, arpc1b, rac1a, ifngr1l, mapk1, nos2b, pkn2
